respiratory chain
Homo sapiens, Harmonizome dataset COMPARTMENTS Text-mining Protein Localization Evidence Scores

The protein complexes that form the electron transport system (the respiratory chain), associated with a cell membrane, usually the plasma membrane (in prokaryotes) or the inner mitochondrial membrane (on eukaryotes). The respiratory chain complexes transfer electrons from an electron donor to an electron acceptor and are associated with a proton pump to create a transmembrane electrochemical gradient. (Gene Ontology, GO_0070469)

Set type: cellular component
Association: protein-cellular component associations from automated text-mining of biomedical literature
Measurement: association by text-mining

Genes (472):
UQCRFS1, NDUFA1, CS, SOD2, DECR1, CLEC3A, NDUFA5, CLEC2B, SDHB, CLEC10A, SDHC, ACO2, CAT, DHODH, SDHD, SDHA, CRYZ, SURF1, SCO2, UQCRC2, TFAM, GPX1, COQ2, GPX4, GPX5,
ATP5PO, FXN, FES, COX4I1, DNAH8, UCP2, NDUFS7, POLG, OGDH, ETFDH, DHX9, MDH1, ATP12A, BCS1L, ATP4A, UQCRB, MDH2, UQCRQ, IDH2, NDUFS4, UCP1, COQ9, UQCR10, SCO1, NDUFS8,
NDUFS3, NDUFS2, NDUFS1, PDSS2, COX10, UCP3, GAPDH, NRF1, NDUFV1, CDSN, HIF1A, NDUFA13, GPD2, ISCU, COX5B, TRMU, UQCRC1, INS, NDUFV2, CASP3, COX15, PPRC1, AIFM1, CAMKMT, SDHAF1,
NPTX2, PRDX5, COX17, DGUOK, SAMHD1, COQ6, COX4I2, COQ8A, NDUFB6, NDUFA9, PPARG, CHCHD4, PGLS, GCDH, HK1, IMMT, COQ3, TTC19, PHB1, NDUFS6, NDUFA11, FGF21, TEAD2, UQCRH, PPARGC1A,
NNT, PFKM, COX5A, BOLA3, PREPL, COX11, GABPB1, ROMO1, ETFB, NQO1, NOS3, PPM1B, TAFAZZIN, MAOB, FH, GSR, MMD, BAX, TXN, MXD3, COX6B1, GFER, COX20, RARS2, TMEM70,
SUCLG1, COX6C, MFN2, COQ7, TYMP, MRPS16, TWNK, CPT2, COX7A1, LETM2, COQ4, GFM1, MB, AFG3L2, PKM, MPV17, PKLR, LETM1, YARS2, SDHAF2, TNF, SIRT3, NOX4, NDUFAF1, CASP9,
HCCS, PRODH, CYC1, PLA2G1B, SUCLA2, NFU1, ALB, TFB2M, SIRT1, PC, ATP5F1A, PUS1, NDUFA8, LYRM7, AKT1, SLC25A51, PTCD2, PRELID1, TNRC6A, COX6A2, DARS2, MRPS22, AARS2, AIFM2, NDUFA6,
MT-ATP8, UCN, ACAD9, FDX2, G6PD, HSPD1, IGLL5, SPG7, CYCS, NDUFAF2, HIBCH, MFN1, CREB1, FBXL4, COX6A1, PDSS1, LYRM4, ATP5PF, NUBPL, GSTA1, TXN2, RMND1, PSMA8, TFB1M, GSTA4,
DLD, HTT, COXFA4, TIMM23, SLC52A1, TK2, MRPL49, PGAM2, GSTA3, GSTA2, NDUFAF4, ATP5F1B, IARS2, STOML2, HSPA4, SLC25A22, ACO1, GCG, HMOX1, PHYHIPL, PTCD1, CYP2E1, HFE, MTRFR, TP53,
COX7A2, PARP1, SLC2A1, SLC3A1, ZNF205, COX6B2, ATP5MG, FASTKD3, LDHA, BPGM, MTOR, MTO1, PGAM1, BCL2L1, MIPEP, HADH, LRPPRC, ESRRA, ATIC, ELANE, TACO1, PMPCB, GUCY2C, ATPAF1, PINK1,
PRDX3, MGAM, ATP4B, COA6, NPR1, MIR210, COA7, FASTKD1, MTERF1, ATP6V1A, PPARGC1B, NOC2L, GOT2, COX8C, NGB, PHB2, DNAJA3, NDUFAF5, RTN4IP1, COA5, ACBD6, PDGFRA, SLC25A27, HK2, AOX1,
THTPA, UQCR11, POLRMT, BCL2, RBM41, YARS1, TST, GOT1, CNOT4, CHCHD6, MRPS2, CLK1, PGS1, ADPGK, COX16, JUN, PSMA4, LRRK2, FOXRED1, ACTBL2, ADCK2, FASTKD2, CHCHD10, STAT3, COQ8B,
NDUFA12, HMGCL, CYB5A, DUOX2, GLRX2, NADK2, CPSF4, COA3, ARPP21, ETFA, PYGM, ADH5, NDUFB1, PTGS1, VEGFA, NDUFB4, UQCC3, RRM2B, PPIF, COMT, SSBP1, ALAS1, LIAS, ACTG1, FECH,
CHCHD3, CNDP1, PDHA1, CKMT2, PPARA, PTEN, NDUFAB1, GAMT, COQ5, HMBS, CKB, ACTB, MECP2, PGK1, NDUFA7, CYGB, PRDX4, GLS2, HSD3B2, AGK, CHDH, NFS1, OXA1L, CP, ELAC2,
PARK7, PYGL, GATM, ELP1, NFATC4, COX19, SUOX, ATP5IF1, HMGCR, NDUFS5, NOX1, PRDX2, TF, DARS1, RET, MRPS27, OLFML3, POLG2, CHKB, COX18, PLEKHM3, LEP, ALDH1L2, SIRT7, SIRT4,
TH, CYBB, MRPS11, SIRT5, NDUFAF3, H2BC6, H2BC10, H2BC8, MPO, ANXA5, HADHA, PDK2, TSEN54, BDH1, NOS2, GLRX5, ATPAF2, ALAS2, CFL1, ATP5PB, DUOX1, PYGB, SDHAF3, MSRA, BCHE,
PRDX1, RIC8A, SIRT6, ALDH5A1, SIRT2, BTD, CYP2B6, PGC, INSC, PKNOX1, L2HGDH, PPP1R14A, UPP1, CYP20A1, MTG1, UPRT, ASPRV1, STK11, SMPD2, DUS3L, MRPL40, SLC25A1, EDN1, NF1, MAPK8,
CCDC62, NSUN4, NDUFB7, GATB, FDXR, ECSIT, COX7B, VARS1, CYP17A1, DDT, CTU1, ABCB5, SESN3, CRTC3, EIF2A, SLC25A11, SPATA21, ZDHHC8, ERAL1, GSX2, BCL2L11, NUDT5, MMACHC, ATP5MC2, TRIT1,
ESR2, ATP5MC1, KCNA5, IFNB1, HMOX2, HAP1, FBXO44, SLC5A3, TARS2, SLC22A4, TXNRD1, NUAK1, INSR, IGF2BP2, PRKAA1, LIPT1, DDX46, PTGS2, GCLC, FSTL1, ARHGAP6, SIGLEC8
